# NACC2 (NACC family member 2)

Organism: Homo sapiens
Source: ChEA3, ARCHS4 co-expression library
Content: the 300 genes whose expression follows the factor's most closely across public RNA-seq samples

Co-expressed genes (300):
MTSS2, ABCA2, NCS1, PIP5K1C, CLSTN1, PPP1R9B, TPPP, DNAJB2, LMTK1, FAM168A, TOM1L2, PLEKHB1, NDRG2, ZCCHC24, ITPK1, DAAM2, MTURN, GAS7, THRA, MINK1, ABR, MAPK8IP1, GABBR1, MAPK8IP3, CIC,
SLC25A23, ASPNAT, PAQR6, DNAJC5, SBF1, CDC42BPB, FAIM2, DLG4, HIPK2, ZBTB47, ATN1, CLIP2, SKI, ARF3, LGI3, DAB2IP, PKD1, GIT1, MAP4, SPTAN1, CNTNAP1, ZC3H7B, ATP1A2, HCN2, KCNJ9,
NFIX, PLEKHM2, NCDN, MPRIP, CALM3, SEPTIN8, BRSK1, ATXN7L3, PHYHIP, MEGF8, FGF1, TAOK2, MBP, TNK2, APP, SIRPA, IQSEC2, PPP2R2C, PACSIN1, SNPH, KIF5A, KIF1C, MAP1A, KIAA0513, LYNX1,
SORT1, CADM4, ADD1, CPLX2, ACAP3, B3GAT1, BCL2L2, PPP3R1, KIF1A, GFAP, NRXN2, GDI1, CENPB, ADGRB2, PSD, DNM1, CPLX1, MAP7D1, GNAO1, IQSEC1, CAPNS1, CDK18, YWHAG, GRIN1, CEP170B,
LMTK3, EVI5L, ARHGEF11, KLC2, SCAF1, NDST1, BTBD2, CAMK2A, GNB1, NSMF, CEND1, KNDC1, PLXNB3, ZBTB4, ARHGEF25, MAP3K10, DKK3, SYN1, FAM219A, LRP3, ADORA1, DGKZ, KIFC2, CTIF, GRINA,
ARHGAP35, DCTN1, CADM3, CAMKK2, LRRC4B, CBX7, DVL1, IRAG1, PRKAR1B, SNCB, GPRC5B, FBXL16, PTPA, MOBP, KCNJ10, PPP1R12C, CSRP1, CAMTA2, ITPKB, STX1B, CA11, ATP1B2, TFE3, DDN, TEF,
FAM168B, PRKACA, FAM131B, PACS2, DGCR2, MLLT1, TLE5, JPH3, NGEF, MAPRE3, NDRG4, NACC1, NCOR2, PALM, NFE2L1, PNPLA6, TSC22D4, SH3BP5L, CERCAM, CARNS1, SCRN1, ATP1A3, TP53INP2, ZER1, TMEM151B,
CLIP3, PINK1, PCDHGC3, TMEM184B, ARHGEF17, INTS1, LRP1, AGAP2, ATP13A2, ADGRL1, GPC1, CLSTN3, SEPTIN5, GABRD, PDZD4, EPB41L1, PNMA8B, WBP2, RXRA, SEPTIN4, TIMP2, PI4KA, QKI, TUBB4A, RUSC2,
MAPK4, ATP9A, NFIC, HPCAL4, TBC1D9B, IDS, TNPO2, KCNQ2, CASKIN1, DYNLL2, KCTD2, STMN3, PKP4, MGAT5B, OLFM2, SLC17A7, NEURL4, ELFN2, IQSEC3, ARNT2, SPTBN2, TRIM8, SYNGR1, UPF1, NYAP1,
THY1, ARHGAP23, ANKRD52, PANX2, ZNF358, NLGN2, KCNJ4, ADGRB1, PRRC2A, CORO2B, ARHGEF4, CUEDC1, ERF, SLC6A17, MYRF, DIRAS1, KCNA2, MAPK8IP2, FLNA, NELFB, INPPL1, SLC12A5, KIAA0930, INF2, IGSF8,
SCAMP5, SLC12A4, PITPNM1, CRTC1, RAB6B, FMNL2, AP2A1, PLPPR2, APLP1, AGAP1, DYNC1H1, MICAL2, FBXL19, PLXNB2, ULK1, GNB2, ITM2C, PPP2R5B, TECPR2, COBL, WDTC1, CSPG5, MXD4, SELENON, SPTBN1,
GDF1, TLN1, CLPTM1, RAPGEF4, ZNF865, PRRC2B, TTYH3, GSK3A, PTPN23, HAPLN2, ACTN4, SDC3, JPH4, SGSM2, LTBP3, GNAI2, AHCYL1, RAB11FIP5, CD99L2, TMEM132A, ZDHHC8, PRR12, LLGL1, MAPK11, CAMK2B
